Organism: Homo sapiens
Source: Enrichr library DisGeNET
Set type: genes associated with a disease
Resource: https://www.disgenet.org

Genes (88):
ADA, ADRB2, EIF2AK2, TLR9, C5AR1, EPHX1, ALOX12, FTO, LOC102723971, CYP1A1, LBR, IL1RAP, MS4A3, IL4R, CXCL8, RNASE3, CEL, CXCL10, FLG, GSTM1, KRT20, TLR4, MMP9, CD14, IFNL2,
MUC5AC, MS4A1, IL20, IKZF3, CRP, IL11, IL19, GSTT1, IL2RA, GNPDA2, IL2, IFNL1, CHUK, IL33R, HNF1A, GSTM2, GSDMB, PARP9, TMEM18, SCGB1D4, BDNF, CCL5, TGFB1, INSRR, SLCO6A1,
SNRNP70, IL13, IL6, TRIM69, SLC27A5, SCGB1A1, GSTP1, PHF11, CDHR3, TNF, DPP10, IL5, ISG20, PTGDR, SPINK5, TICAM1, IL9R, GABPA, IFNG, IL33, IL3, IL10, RRS1, NFE2L2, ABO,
TLR2, TLR3, TRPV4, PLF, MTHFR, HPGDS, TRPV1, IL4, ORMDL3, HLA-C, GSTK1, ADAM33, MC4R

Gene list: Wheezing
